Set: PMC3785008 F1
Species: Homo sapiens
Database: Enrichr library PFOCR Pathways 2023
Study: PMC3785008
Set type: genes read from a pathway figure of a published paper
Resource: https://pfocr.wikipathways.org/

Genes (9):
DLL4 HES1 HEY1 HEY2 MTOR NGF SOD1 SOD2 VEGFA
